Organism: Homo sapiens
Source: ChEA3 tissue library, lung
Content: genes co-expressed with the factor in samples of this tissue

Co-expressed genes (300):
IKBKG CTSA MIGA2 ST3GAL3 AGPAT1 CDIP1 JSRP1 UXS1 EPOR LAMTOR1 INKA1 SNCA TREML1 CYB5R1 GNG11 LY6G6F GP6 ACRBP FKBP1B NT5M GATA1 VCL PTCRA GP9 NFE2
CLEC1B PPBP SEPTIN5 ALOX12 NAT8B PIP4P2 ITGA2B SCGB1C2 CABP5 RP11-1180F24.1 GRAP2 TUBA8 MAX CMTM5 PCP2 HYAL3 PLEKHA8P1 AC007906.1 P2RX1 CFAP161 AQP10 MTFR1L ANKRD55 RGS10 SMIM5
MINDY1 RGS6 DDX11L2 PGRMC1 SCGB1C1 HBQ1 DDX11L9 CETP TMEM40 CPNE5 AGBL5 PTP4A2P2 MAP3K7CL H2AC6 PF4 MPIG6B MIR1199 DYTN RSU1 XG NRGN SPX NCKIPSD FRMD3 SMIM3
RDH11 PLAAT1 LDLRAP1 NUTF2 PPBPP2 RUFY1 GP1BA TMEM185A SPDYC METTL21EP RP11-578F21.9 NT5C3A MARCHF2 GFI1B TXNL4B TRPC2 CXCR2P1 LOXL3 LY6G6D LGALS12 SPOCD1 PVALB RGS18 PRKAR1B TMCC2
TMEM91 AKAP19 RAB4A GAS2L1 LYPLAL1 GLYATL1P2 NMNAT3 MPP1 MLH3 RP3-370M22.8 SCFD2 TRAPPC1 PYCR2 TMEM39B RP11-550F7.1 XPNPEP1 ATL1 CCT6A3P EHD3 SLFN14 LIMS1 PTPN18 TCTA HEXIM2 PF4V1
SWI5 RP11-142C4.5 SELP PTGS1 MEPCE GPR55 ENKUR LAMP5 DAMA-236L13.19 DAPP1 TRBV7-5 GMPR TSPAN33 MFSD2B OST4 SCN1B GLYATL1P1 TNNC2 CIDECP1 KIF28P THEM5 H1-6 ILK PXT1 TRIM58
GNAZ CLU MED12L DDX11L16 MLC1 DEDD CA2 DDX11L10 CAVIN2 CAMTA1 ASS1P1 NDUFAF3 RAB11A GRB14 GSTA6P ARHGAP6 EN1 RP11-142C4.4 CARD19 PARVB HEMGN ACCSL ESAM TUBB1 BANK1
CAPN11 GUCY1B1 RSPH14 PADI4 AP000705.8 RTN2 SSX2IP RAB37 STON2 FAXDC2 PLA2G12A GET1 TMEM50A P2RY12 DYNLRB1 FNTB GASK1A MMP13 LSM1 SNAP23 TAL1 PRIMPOL OR2T3 LY6G5C RAB8A
STMP1 BEND2 ETFRF1 DNM3 PRTFDC1 ZMYND12 VN1R110P H3C10 ZCCHC17 CRYL1 FO538757.2 NCOA4 XK SLC18A2 EMC3 HACD4 MTRF1L C11orf21 BBLN SOST RP11-798K23.5 PRKAR2B RHCE CTC-435M10.3 SNN
CCDC92 LSMEM1 CCT6A2P KIF2A ENDOD1 SVIP SAMD14 ITGB3 TSPAN18 GPX1 CLEC2L DDX11L1 MTHFD2L TRIM40 PCNP TMEM140 TP53TG3D MFSD1 GGTA1P NCBP2L ZNF271P MFAP3L RAB32 CLK3P2 MORC1
PCYOX1L EFHC2 NIPSNAP3B OR2B6 EGF GPR50 BSDC1 WDR44 UGT2B28 MICU1 SPIN2B LPAR5 PDCD10 NEXN RPA1 FERMT3 TSPAN2 RRM2P3 MTPN CDH20 CALM3 TUBA4A TM6SF1 YIF1B CCDC175
DCLRE1A KIFAP3 TBPL1 CGRRF1 M1AP TRBV7-4 SH3BGRL TSPAN32 WHR1 TENM2 DPCD ABLIM3 XXBAC-BPG32J3.20 LOXHD1 ACSBG1 WBP2 TM2D2 ARPC1B PRDX6 PRUNE1 TLK1 GP5 TAGLN2 CHMP6 GPR137

Transcription factor: CENPT (centromere protein T)
